RBBP4 (RB binding protein 4, chromatin remodeling factor) (part 1 of 5)
Homo sapiens, GTRD 20.06

Method: at least one ChIP-seq meta-cluster of the factor in the promoter, -1000 to +100 bp from the transcription start site

Bound genes (13700):
DAGLB, SASS6, AL137856.1, ENSG00000236527, NUTM2A-AS1, AC010271.2, NKAIN1, STIP1, NIBAN3, PEX5, GNE, TAFA2, PLAUR, ENSG00000254732, ENSG00000249421, HUS1, GSK3B, H2AC1, PNPLA3, ATOSB, TRIB3, RERE, RN7SKP168, RNASE11, EPHB4,
CDK13, ENSG00000227893, ARMC5, RPL13P14, ZBTB44-DT, ARHGEF1, CARD8, AC007849.1, LYAR, ZNF256, ENSG00000230161, ABCA5, CYP27A1, ENSG00000237126, MFF-DT, ENSG00000227110, LOC105372480, HIVEP1, ZNRD2, VWA8, ENSG00000267245, ENSG00000280571, LINC01572, CASC3, MAPKAPK3,
MAP2K5, PLAC8, AL078605.1, JAGN1, EXOSC3, SETD1B, AL034428.1, TECPR2, TMEM74B, NME9, ZFP28-DT, ZFR, L34079.2, ENSG00000275630, ARHGEF11, PRKAB1-AS1, BTG1, ATF6-DT, VAV3, PPP1R26, CLNS1A, SLC16A3, TUG1, MIX23, C18orf54,
KCNMA1, ENSG00000275646, PDCD11, LONP1, SEC23A, ATP13A1, UBE4B, ACO2, DUS4L, GPC2, ENSG00000254363, AP003469.3, CCNY, ENSG00000260584, RBPMS-AS1, STON1, NUDT4, SFXN2, ZNF681, ARMC8, AL161785.3, IGLV1-47, RFNG, RSPH1-DT, WDR91,
DACH1, ENSG00000224321, COG4, ENSG00000280890, TGIF2-RAB5IF, PRECSIT, PODXL, BTBD1, KRT15, ZRANB2, TSPAN15, MYL6, MIR153-1, ARSI, ARPC4-TTLL3, AC090983.1, TRAC, POLE, PDE6B, LINC01569, LINC02971, FURIN, GSG1, FNDC1, SEC22B,
LSP1, METAP2, ZNF829, TYRO3, ENSG00000250061, ENSG00000256073, ENSG00000251516, DENND3, DERL1, RBFA, FZD2, RPS14, FDX1, ENSG00000260572, UQCC3, ZNF599, PSMD14, UQCR10, WDR5, KTI12, DGKZ, LINC02361, SBNO1, MRPL48, TMEM51-AS1,
ANXA5, SSX2IP, ENSG00000253702, ANXA4, ENSG00000188459, WHR1, STIM2, ADO, FKBP10, YKT6, BORCS8, DPM2, PCSK6-AS1, CRY2, ENSG00000253720, ASXL2, CASP9, PDZD11, AGPAT4-IT1, SARNP, PLPBP, ZNF146, WDR11, FLAD1, KBTBD11-OT1,
TSPAN4, SCRIB, AC243585.2, LOC124900275, MLXIPL, TMEM37, DNAAF5, SCARNA17, NOP16, GXYLT1, TAMM41, ENSG00000225675, USPL1, ZNF672, UQCRB, TAF6, CCNG2, PRKDC, AP001025.1, ENSG00000272921, PPAT, POLR2L, IRF2BP1, ANGEL2, NUP85,
NORAD, CANX, DOCK7-DT, ENSG00000231292, ZNF112, HOMER1, IGLV7-46, PLP2, ZIM2-AS1, TMEM205, RNU5A-1, AC015967.1, THAP8, SLC12A4, RPS9, ZNG1E, GAS2L1, AL583722.2, SPOPL, VTN, LINC01990, ACTR1A, FAM86DP, SIRT1, ENSG00000279068,
ACTN4, ISYNA1, AL031710.2, USP3-AS1, SEPTIN8, PTDSS1, MRPL35, C1orf53, ARHGAP21, CCDC191, AC099509.2, TTC9-DT, ZBTB48, S100A14, CYP46A1, DNAJC25, ENSG00000237092, UBN1, AL049780.2, SCARNA16, APCDD1, CCNB3, YAP1, PLPP3, SDSL,
ARMC1, BCL2L2-PABPN1, PFN4, MVD, TNFRSF19, MAML3, ZNF417, TMEM132E, SLBP, THOC2, R3HDM1, ZNF114, LINC01750, AC133550.3, BFAR, FAM133GP, ZNF514, CCDC8, DISC1, MSL1, UBASH3B, LOC100422519, ORC3, IMPG1, MIR130AHG,
LARP4B, ENSG00000226864, SLC60A2, CLK4, POLR2J4, CSNK2A1, MNMIP1, ENSG00000264187, MAP3K10, ENSG00000140650, CHM, ITGA4, RAP2C, ZC3H10, DCTPP1, PGK1, CPNE9, MYOCD, TJP2, ENSG00000278382, RHOA, FAM3A, SMARCB1, ENSG00000239556, TMT1A,
DAPK2, AC017100.1, ARMH4, ENSG00000196096, UBE2Q2, INTS6-AS1, STK38L, TSPAN12, AC022509.3, SNX8, IPO8, TLK1, ENSG00000268107, RASSF7, TRUB2, B2M, AC092720.1, RRP15, CCDC59, PTP4A2, AKNA, ZNF646, ACOX3, RPS20, RPL7P12,
TBP, MIR4767, PRC1, CKAP5, ENSG00000260927, MTUS1, SNORA16A, VPS13B-DT, PRORSD1P, AL353747.2, SF3B3, AC127029.2, ZNF582, ENSG00000250684, TOM1L1, H3-3A, AGRN, NCOA1, ENSG00000246334, DCTN1, RUFY3, NCAPG2, BDNF-AS, FXN, DIRAS2,
IFT57, RND1, RNY4P9, CASP7, BLOC1S6, SCAMP3, LIMCH1, SVOP, ENSG00000271099, PPDPF, ENSG00000254481, TLN2-AS2, PRMT9, UBE2E3, SH3BGRL2, KCTD7, FBXO2, TMEM94, DHFR2, ADGRA2, PLEKHO1, ELP6, PTGR3, EMC6, FAM174A,
MARCHF7, INPPL1, PPP1R13B, FBXO44, ZMYM6, GALNT7-DT, AL008721.2, HNRNPH2, GGCX, CD300LG, AC064799.2, TOMM7, BMF, SELENOT, APLF, WDR53, HTR1E, EPRS1, ENSG00000258256, BRCA1, AC135050.5, AC003991.1, MYH14, NHP2, RPLP0P10,
PRPF40A, HBS1L, MYSM1, SGTB, DCUN1D4, CYB5A, BUD31, RHOBTB1, COMMD3, ABL2, IGSF3, RPGR, CD83, ZNF581, POM121C, C1QTNF3, ENSG00000224311, THBS4-AS1, LGMN, ATP5MGP3, MEGF8, MCMBP, SLC30A6, RNF103, APOOP2,
METTL25, ENSG00000261717, C1orf159, ZNF652, PRH1-PRR4, HS2ST1, ENSG00000262587, B4GALT6, IL17D, RAD51AP2, H2AC8, SLC4A1AP, PCLAF, AP000894.4, MUSK, HELQ, FAM131A, ENSG00000259319, SMAD3, ENSG00000280304, ENSG00000273025, PRKN, PEG3, AMDHD2, ATP6V1B1-AS1,
INKA2, DNMBP, FAM110B, IGFL4, ADPRM, RIDA, ENSG00000273674, RAET1E-AS1, AL161937.1, SIX4, PHF23, KANSL1-AS1, VXN, DPP7, PIGP, NME6, XTBD1, C11orf97, NCOA5, ARID1B, ABCC4, PHYHD1, ARID3A, CIT, ULK3,
DDX39B-AS1, MIR6068, RNU6-1, RETSAT, ENSG00000186493, ETFBKMT, ZNF622, ZNF619, SORCS1, PREP, SKA1, TEX261, AC000403.1, TMEM191C, ENSG00000251537, ZFTRAF1, EPHA3, SPEF1, LRRC27, NUCB1, NRAS, LRRC37B, SPRYD4, AP001412.1, PPP3CB,
ILK, HDAC3, LRRC8B, CACNA1H, SRI-AS1, ENSG00000228917, SURF4, IMPA2, PIGBOS1, NPHP3-ACAD11, MAGI3, TRIM38, GRM8, SV2A, CRYBG1, ENSG00000255254, MED22, ZNF223, MIR4421, IBA57, RTL9, PLEKHH3, NEAT1, VSIG10L, PVRIG,
GPR146, LOC105370532, VCPIP1, ASB6, PRKCQ-AS1, ZC3H7B, H3-3B, ZFAND6, SLC4A8, NFE2L2, MYCBP, ZSCAN25, ABCA15P, HM13, PLAGL1, ENSG00000227036, ATP5PF, NEURL4, UBXN6, MAFG, SELENOW, PTPN18, CNN2, TIMM10B, PPP1R13B-DT,
HTR1A, AP3B2, METTL15, KAZN, MRO, INTS5, TSSK6, ENSG00000182057, ENSG00000239899, LOC100507562, SHD, SRC, DNAAF3, RGS9, MSRB3, TM4SF4, DAP3, STARD6, LOC100128770, OCRL, CRYM, RPUSD4, AL132711.1, LOC107985532, PLK3,
RPL36AP48, NACA, KLHL17, SULF2, TMEM183A, ZNF724, UACA, DNAJC21, TUBE1, KPNB1, CREB5, TPM1, NPHP4, LINC02352, TBL1X, ATF7IP, AAGAB, MZT1, HMOX1, POLR3K, TAF10, LINC02454, ENSG00000278966, RBM19, SRP54,
DHRS1, ADCY6-DT, BRAF, EEF2K, FRMD3, ZNF778-DT, THG1L, ENSG00000259235, ENSG00000279689, TMEM50A, PPM1A, RPS18, ZNF333, NCSTN, ETF1, SSR2, TTC21B, CD302, ITPKB, RIN2, MYH9-DT, TMPO, RUNX1T1, HEXIM2, GTF2F1,
CDR2, RB1CC1, ENSG00000270008, ENSG00000226912, AL136301.1, SAR1A, RAD51C, AC026458.2, PCBD2, MED30, ANK3, EXOC3L4, UBE2C, ENSG00000229498, AD000671.3, ZFYVE19, PRKAR2B, ZNF202, PRDM11, ARL14EP, GRHL3, PALD1, MARCHF10, LINC02482, ENSG00000223745,
TMEM222, STMND1, C19orf12, ENSG00000267519, PEX7, KCNJ11, ACTA1, ZCCHC12, ENSG00000257920, ZNF431, ENSG00000197943, ENSG00000120709, ZNF594, CHRNG, ZNF749, MTR, MATCAP1, ENSG00000182621, SMPD1, ENSG00000250999, SIGLEC1, ENPP5, SLC6A15, RHCE, SLC1A1,
COX17, H4C11, MAN1C1, ENSG00000244541, GABARAP, LOC124901582, RPL12, LCP1, MRTFA, DNPEP-AS1, BUD13-DT, PGM5, ZNF879, ALDH1A2, HTT, ADD1, RPS21, GLB1L, MAN2A2, TLCD3B, MAGOHB, AC131210.1, HES4, IPO13, ENSG00000271949,
ENSG00000235354, ENSG00000217878, B4GALT5, MYLK, STOML2, NAGLU, MITD1, CENPP, LOC729732, DARS2, GAS1RR, ARPC1A, MRPL40, EPM2A, ZNF639, FASTKD1, RSPO3, SNAPC2, CTDNEP1, TMEM237, FOXP4-AS1, ENSG00000270136, RNY1, CAPN1, GH1,
AIRIM, EID2B, DDOST, LINC02391, DIPK1A, LOC124904546, COL23A1, ENSG00000225386, DCDC2B, APBA2, METTL17, ENSG00000279322, GOLGB1, DDX21, BRSK2, PRKAG2, ERRFI1, NDUFS7, LOC101929227, ABCA17P, LINC02872, ENSG00000269921, PABPN1, ENSG00000259053, FAM120C,
SMARCD1, SOWAHC, JADE1, GPS1, GASK1A, FBXL2, AUH, ZNF12, FBXO31, AL139824.1, NOL6, COL12A1, MST1L, ZNF286A, ADAT2, SEC31A, ENSG00000141858, EXOC1, PMP22, ZNF503-AS1, ENSG00000231534, ATF6, HNRNPA3, TRG-AS1, LEF1,
ACE, STK24, MIR4669, TSGA10, FERRY3, LOC124902847, ZNF354C, TTC8, AL133396.2, KICS2, TEAD4, UQCRFS1-DT, PDF, PLXNB3, WNT10B, PLEKHO2, OXLD1, CHCHD1, STK25, TRAPPC14, FAM135A-AS1, PRPF8, MYL5, CIRSR, KLHL9,
NEK1, NFATC1, EPN2-AS1, ENSG00000276087, GNGT2, MTERF2, PANO1, ACBD3, PRDM4, HAUS7, MIR4795, HNRNPA1, TBC1D15, RIPOR3, AC243960.3, COQ2, PRR3, TMED2, PARK7, RNF181, SLC2A4, DUSP22, RPS6KA3, ENSG00000257379, CCDC194,
MRPS31P5, ENSG00000240291, TCEAL3, CEP78, PTRHD1, ARHGAP40, PTGES3L, LOC101927661, LINC01600, KIF9, FAM86KP, MPP3, FAHD1, ENSG00000280254, NR4A2, LANCL1, PTPN21, RBM33-DT, FCSK, PDSS1, PDZRN3, ENSG00000231207, RNF113A, CBLL1-AS1, ENSG00000259349,
NFE2, FMC1, CHML, CCNA1, JADE2, CD8A, RNF20, LIPT2, SLC16A6, PAK1, ENSG00000261326, COBLL1, MIR6853, ENSG00000176124, LINC02955, BTRC, ENSG00000233203, HMG20B, LIAS, MAML2, CREB3, ATN1, AC121757.1, CTXN1, ARV1,
SELENBP1, IFITM2, GPER1, ZNF512B, MAPK6, CRIP2, ZC3H18, RPS12, C12orf57, ENSG00000253552, RNF169, CCAR2, PRNT, TMCO6, WIZ, MIR575, ENSG00000231364, NABP1, FSD1, ENSG00000228043, EMC7, CDH2, GNB4, TSPAN18, RALBP1,
CD55, PI4KB, FAM86EP, NDUFAF8, TARS2, TAF9B, PLEKHG2, ENSG00000225046, OGFR, RBM18, JTB, STRIP1, LOC101060000, AP2M1, GTF2IP4, ZSCAN1, BATF2, EEF1A1P45, NADK2, LINC00656, SYN3, XPOT, SUN3, ATP6V1G2, AC103724.3,
SMAD3-AS1, ZC2HC1C, PCCA, C20orf141, MTSS1, GTF2H3, RPL26, HYCC2, LRCH4, RFC5, PLAAT1, GAR1-DT, NBN, NKAIN2, KCNG3, HNF4A-AS1, FAABTP, ZBTB8A, DNAI1, DCAF8, TPRG1L, LINC01260, FTO, MIR194-2HG, ENSG00000246451,
DANCR, ATAD3B, PIERCE1, ARHGAP19-SLIT1, LOC100288637, PCDH18, CORO2B, ZNG1A, HERC4, ENSG00000238290, DRC4, TTC9C, SH3BGR, ZNF611, ALKBH3, ZNF567, NXN, CYB5R3, ECSIT, ELAC2, KDM3B, RRP12, RNU5B-1, AP001269.4, ASTE1,
CDC73, LINC02639, OPHN1, AL136172.1, AC099684.3, ZNF22-AS1, NCOA6, NR1H2, ZNF816, AP001099.1, NCS1, DDX10, KCNB1, RSPH4A, NPNT, TCF7L1-IT1, WASH5P, ENSG00000274259, CTNNBL1, NCAPD2, AC012456.2, ENSG00000186854, GNG12-AS1, ALDH9A1, DEDD2,
NCBP3, TNPO3, OIP5, FAM13C, SLC1A4, AC125494.1, VPS4A, ABLIM3, KLRG1, ADAMTS7P4, GOT1-DT, LPGAT1, TSC2, WDR45, ENSG00000253695, TINF2, RPS7, OSGEP, ENSG00000264545, NBAS, RNF150, XKR4, FAM229B, SNAPC5, MIF,
LACTB, TRAF6, TANK, CNTNAP2, ERICH1, ZNF266, ENSG00000225264, TRIR, SLC38A12, ZNF559-ZNF177, CXCL3, ENSG00000282527, SIAH1, ENSG00000227163, ENSG00000229758, ATP6V0A1, RSPH1, TMEM141, FGD4, AC007991.3, SLC37A2, AREL1, PHACTR4, FOXL1, RLF,
VSNL1, TBC1D5, WDR83OS, ENSG00000259675, MTCP1, DDX5, HES6, MARCHF4, ZYX, RPSA, CAPG, UBE3D, RAB11B, MRPL33, APOBEC2, CDKAL1, CCDC184, EPCAM, ENSG00000226239, DMRT1, ZSCAN21, AC023300.1, RASSF8-AS1, ERBB3, PYGO1,
RFX3, LINC01550, GOLT1A, SNHG21, ALDH18A1, LOC124906209, WDR59, ENSG00000230955, PTCH2, ZFYVE21, ISLR2, RPL22L1, LIPT2-AS1, ZNF770, LDB1, AMPD3, ENSG00000232022, SEPTIN9, LRRN1, IFT52, PPP1R12A, N4BP2, STARD13, PMAIP1, BHLHE41,
HSF1, EXD1, SOD2, LINC02722, ST3GAL4, ADISSP, PDXP, C1orf122, ZCCHC18, AC016831.1, RFX5-AS1, CMPK1, IL10RB, ENSG00000258881, SEM1, ATG4C, RESF1, CFAP263, ZNF544, SLC39A3, CBFB, NADK, LINC02226, ACP2, LOC124905176,
ENSG00000230821, ENSG00000232298, SLC10A7, LOC105371083, CNTNAP5-DT, ZNF83, AATBC, MIR3173, PALM2AKAP2, HINT3, GPR153, SMARCAD1-DT, ZNF564, ROR1, AC110285.5, IGHMBP2, DYNLRB2, RECQL5, MOB4, CDC7, TAF1, PRPSAP2, ZBTB44, TMEM43, MIR3120,
UROS, INPP4A, SPAG1, KIF21A, DRC3, KIAA0319, ZIC4, LEMD2, MLYCD, CEP20, RNVU1-34, BZW1, H2AZ2-DT, ENSG00000233730, GSKIP, AC018521.3, ENSG00000241690, DIP2A, HJV, HDGF, AC100835.1, AC027307.1, ABALON, RAPGEF1, SQLE-DT,
AP001046.1, HDAC6, RBM48, AC080188.1, ATR, SNAI3-AS1, FAM222A, HCG15, PARVA, ENSG00000225742, RANBP2, TICAM1, TMEM108, ENSG00000256826, WARS2, ZDHHC14, ENSG00000257252, NOAZFP, NCDN, FAM218A, SPON2, PCNX4-DT, BTBD8, NUP160, TECPR1,
AL132801.1, ALG1, LINC02614, FIRRE, ACSL6, ALG2, FANCM, ISL2, ENSG00000249540, ZNF775-AS1, ACVR1C, AC138956.2, NUDT21, LINC01547, RPL36AP14, DGKQ, SLC31A1, UBE4A, SP9, CDCA7L, NOP9, SUPT4H1, NXF1, TMEM232, PDCL3,
DKK2, ENSG00000271707, LMTK3, TMEM161B, LOC391674, ENDOV, WDR18, NEURL3, CCNB2, ZBTB2, LHFPL6, BBIP1, ENSG00000260851, EMD, SSH1, LARS2, PPP1R3C, ST3GAL5, LINC02734, SRGAP1, UCHL1-DT, NR1D2, ENSG00000244061, SYNJ2BP-COX16, FGF5,
GPR176-DT, HOXA7, FIBP, ENSG00000259843, PTRH2, EME1, ENTPD2, PYGM, RBM47, LOC105369728, ENSG00000233547, GPS2, TRIM11, PLA2G4D, ENSG00000227028, TZMP1, ZIM2, FBXO10, ENSG00000283189, AC005323.2, ENSG00000262879, AFG1L, AC069079.1, CFAP300, TATDN1,
HOXC10, CEP44, PRRT2, SNORD50B, VLDLR, CNTNAP1, COL19A1, PHLDA1, ENSG00000228283, TIMM44, MCM6, ENSG00000199815, KLHL13, AC020659.2, OTUB2, RP9, CDIN1, RN7SL1, SLCO4A1, PALLD, KCNH3, EMC2, ENSG00000275372, INCENP, ZNF322,
LINC02716, SPATA12, BTNL9, PIK3R2, AC034102.3, GPN3, SLX4, AC114956.3, DNAJC27, HECTD2, ENSG00000249519, NUP42, WDR45B, ANKRD13C-DT, SNAP47, NOMO2, ENSG00000255145, AC006213.2, ARHGEF38, FAM167A, ENSG00000273049, METTL9, CENPA, EFHB, DIMT1,
AL356488.2, AC139530.1, SCOC, SLFN12L, CRY1, ENSG00000271741, REXO2, RANBP1, CD58, GNPNAT1, SSH2, TAPBP, MAP3K8, GLI3, ENSG00000279472, NETO1, TRCR1, RNU7-1, ZNF2, GMNC, SNAP91, ENSG00000280987, JOSD1, PLA2G4E-AS1, PRDX1,
NDUFS3, AP4M1, TNNT1, ATXN7L2, OPN3, ENSG00000234142, AC128709.1, ITIH6, RPS19, SPSB4, FANCG, UIMC1, ENSG00000269473, TRMT6, PBX1, CRKL, TCF25, TIGD4, FHL3, PVALEF, AC093249.2, POLH, MTOR, POLR2D, RNF215,
ELOVL7, ENOSF1, TBX6, BRK1, CEP120, GRM2, ENSG00000237945, SNHG33, FADS1, GATA3, PRAG1, INO80D, RN7SL50P, DPH7, PRR13, STX10, ABCF3, CACNA1D, CHPF2, RNU1-8P, ENSG00000228750, LINC02729, CES3, MOB3A, MYHAS,
PTH1R, ZNF143, ENSG00000224128, TPRX1, SEMA3D, MAPRE3, IGLV3-21, ENSG00000276805, DCTD, EFCC1, CDKL3, ENSG00000260608, PPP1R14B, ENSG00000259564, MRPL55, CACYBP, GHITM, PRMT5-DT, LONRF1, ENSG00000229386, DLX4, PIK3IP1, ANKRD36, HSD52, SLC36A1,
LOC124905349, RBM26-AS1, SMIM10L1, GTF2E1, ATP6V1A, LOC158434, IGLV3-32, TOB2, PRADC1, XRCC5, AGAP2, GOLGA8A, FSTL3, ELAPOR1, AC104123.1, ATXN7L1, MRPL11, PARP10, TIFA, AGFG1, MCTS1, ENSG00000267375, KPNA6, ZNF252P, ZNF143-AS1,
SRP68, TAX1BP3, DLG1-AS1, TMEM132C, FOXP2, SDK1-AS1, HMGB3, ERO1A, RABIF, LOC101926907, TM9SF2, ENSG00000231840, MPHOSPH8, NBPF12, MIR933, ST8SIA5, KBTBD7, ENSG00000261259, ZNF277, TPGS1, UXT-AS1, POLE4, VPS13A-AS1, AL445307.1, ZCCHC17,
HIPK1, CENPB, TXNL4B, IRX1, GMPS, ENSG00000224367, SEPTIN7-DT, C11orf68, EIF4H, ITFG2-AS1, LZTS3, RAPH1, TSTD1, FAM162A, FLVCR1-DT, SAV1, ARHGEF26-AS1, VASP, STMP1, SDAD1P1, NMRAL1, EPHA4, ENSG00000223473, MAGED2, STPG1,
RNA5SP152, GDPD2, HEATR5A, SNORD27, PCMTD2, TRPC4AP, RAB4B, ENSG00000253181, WDR62, RNA5SP44, GATC, ENSG00000263627, ENSG00000249996, AC015813.4, ENSG00000245904, OAT, ARL4D, SLC41A2, ENSG00000258568, ENSG00000276538, ANKRD52, SREBF2, FDXR, WWC3, ENSG00000229609,
CENPK, PDCD6, ELAVL1, ENSG00000256377, RASL10B, TRIM39, SSTR5, STUM, LINC01960, NREP, CLINT1, UPK3B, MINDY1, ENSG00000264345, ENSG00000234688, FBXO46, SUSD6, IGF2, PSMA7, ANO7, LINC01664, SLC7A9, SNX1, RNU5F-4P, ENSG00000279075,
SYNGR1, FAM20C, ENSG00000232675, AC067751.1, SLC20A1, LMF2, JHY, CSRP1, EIF2B4, MFSD1, CTNNB1, ENSG00000260170, ANKRD39, SP4, CIMIP6, PLK2, USP16, SNRNP200, MED24, SIX5, RPL10, TPCN1, USP30, UVSSA, RPP21,
PARD6B, LOC124904072, SPPL3, MYBBP1A, RNU4-41P, AC106028.5, PMEL, MORN4, ENSG00000249085, AC018730.1, AL512604.3, CHMP2A, ZNF25, PTGFRN, RGS19, FAAP24, HDDC3, GDI2, CUEDC2, AHR, PDGFC, RABL6, AC098614.1, MEIS1-AS2, ALDOC,
ENSG00000234685, FAM86FP, ZNF334, ENSG00000255921, MCM2, STAG3L3, MDH1, ENSG00000267986, SNAP29, TIGD1, CALU, RAB3A, SMAD6, PANK2, TTC9, AL136146.2, RBSN, PMFBP1, BCL2L10, MYO10, MIR6892, E2F4, OXER1, MSI1, LINC01399,
COX7B, ZNF841, MARS1, ICE1, PACSIN3, RN7SL653P, SUGT1P1, RO60, EBLN3P, SLC3A2, TTC28-AS1, ISM2, KCNAB2, GPC1, RIT1, COPS6, ST7-AS2, ENSG00000224614, ENSG00000225850, DDX25, GSK3B-DT, MIR584, DDB1, ENSG00000264589, SF3B1,
TMEM18, SRR, TRIM17, DYM-AS1, RPS5P5, RIN1, TNPO1, NCOA2, MIR1286, RGS4, AC007663.3, BOLA1, SCFD2, AP000911.1, CCND3, NUBP1, TPST1, STAP2, MAD1L1, RAD1, TRIP4, LIN54, KEAP1, SELENON, AC121761.2,
CD274, CADM2, RAB34, TTC23L-AS1, PHF21A, AP2A1, NUP107, SUMO2P16, ZNF610, TWSG1-DT, ENSG00000234771, FKBP4, DUSP19, ASCC2, AL354984.2, AC027031.2, SCAMP1-AS1, ZNF337, SPC25, TMEM106B, KIRREL3, LOC124904542, UBXN4, MGRN1, GNPTAB,
ENSG00000227540, KIAA1671, MYO7B, ENSG00000276991, GRAMD4, NTAQ1, AL645941.1, HMGCL, VSIG10, IRS1, ARHGEF18, FBXO22, SLC60A1, DHRS4L2, RPL13A, PLD6, WDR3, BRI3BP, TIMM23B, NUP35, BLMH, TRPC1, MORC2, AC009063.3, YTHDF3,
PRIM1, ZNF182, JOSD2, YAF2, RPL39, SLC25A45, ENSG00000280363, MAP4K5, BACE1, SPTY2D1, LNX1-AS1, RELL1, DPM1, ENSG00000254678, ENGASE, MIRLET7I, MTG2, ENSG00000124593, HMBS, TGIF1, ENSG00000272869, DNAJC7, ENSG00000242073, VPS13D, ENSG00000250979,
CHIT1, FMNL1, SCG2, CANT1, PREX1, COX6B1, TNK2, CFAP144, LANCL2, HEY1, ISCA1, AC010487.3, NUFIP1, DAPK3, ENSG00000238132, Z99572.1, JCAD, DLL1, MPDZ, SDE2, SIK3, NHEJ1, CHAC2, H3P1, PDLIM4,
ENSG00000234690, SLC43A2, COPS7B, ILRUN-AS1, METTL18, GLRX2, LRRC3-DT, HECTD3, CERS6, ADAMTSL5, NGDN, EMC4, AL022157.1, TMCC2, SACS, MALT1-AS1, MEF2A, PLOD3, USP27X, TTLL12, RGS2, ZNF575, STK10, C1D, NPLOC4,
STK33, TIMM8B, AQP1, ARID1A, MRPS34, CNNM3, DAGLA, C21orf58, LINC01038, REEP3, DUSP3, ZCCHC4, ENSG00000166272, INVS, ITIH5, STK40, FNIP2, SNRNP48, NNMT, PTPRG, PANK3, PAQR8, IGHV1-67, ZSWIM9, NLE1,
SCP2, JPH1, VEZF1, CBX2, ENSG00000245281, OAS3, AC025283.2, AP3S1, AK8, MIR6790, FAM178B, ENSG00000277072, ENSG00000275038, PTPRZ1, RIOK2, B9D1, CENPC, MIR4466, CCND1, AL512625.2, NEDD4L, ZNF280D, DNAAF10, CCDC9, ENSG00000259577,
SECISBP2, LHX6, PPFIA2, FDXACB1, ENSG00000249898, EPHA6, SPIN1, TRIT1, EXOC3L1, NAA30, MET, PHLDB1, CILK1, ABCD3, FDFT1, RNF146, FANCA, SHANK2, KCTD14, ZNF790-AS1, LINC01563, SLC10A3, SPCS3-AS1, ACD, ENSG00000245526,
RMP24, H4C3, UQCR11, SSPN, ENSG00000223635, ENSG00000173366, MAFB, KIF1B, PGAP1, HIF1AN, MIR4521, FOXM1, NIBAN2, FEZF1, SELENOM, CCDC38, ROCK1P1, AKT2, TMEM126A, RASGRP1, KANSL3, DUT, CHD6, MAP3K3, ADIPOR2,
CCNJL, IFT25, RUVBL1, FIBCD1, PRRT1, ENKUR, ENSG00000257839, SERTAD2, NXPH1, ETS2, LHFPL2, COQ3, ENSG00000260455, STUB1-DT, GJC1, ELOVL6, LOXL1, TK1, UBE2O, ENSG00000248278, ADD2, SYNJ2BP, SLC33A1, AC012306.2, DROSHA,
RPL23AP82, NUP153, LDOC1, YME1L1, ACTN1-DT, ST7-AS1, WASHC2A, HOXD1, ING4, N4BP1, FRAT1, ACAD10, NDUFC1, TUFT1, AC103925.1, DDIT4, OTUD1, RPL18, TMEM62, MBD2, MUC1, SNORD100, LINC02615, ENSG00000266933, CLUH,
NOC3L, ASGR1, CDR2-DT, AP000936.1, MIR3681HG, TMEM169, ARHGEF37, MAF, CIAO2B, AL596087.3, PRKCZ, RNU4ATAC11P, PKIA, JPT1, KHDC4, NCAPD3, ZMAT2, TLNRD1, ZFC3H1, ENSG00000258777, ENSG00000267422, ENSG00000225978, SVIL, TICRR, TUT4,
ANKLE2, ST6GAL2, ATG3, RNU6-188P, ENSG00000275693, FGD5-AS1, DR1, DTNA-AS1, TUBA1B, VCP, AL138831.2, IL32, CCDC163, USP28, ARSA, VPS35L, CLPB, SRP19, ENSG00000279504, ENSG00000281741, CASTOR2, RUFY2, SEC63, GNAI1, BAZ2A,
GUSBP1, UBE2H, ENSG00000232202, ENSG00000166848, AL049812.2, GPR3, UNC80, TSLIG2, NPPA, PPP2R2A, KCNH8, ALG1L9P, EPB41L3, AC005774.2, SRGAP2, ENSG00000267022, LRP2, POLM, TRIM5, LOC124906892, SLC35F4, VPS8, ENSG00000277583, CCDC127, ENSG00000158169,
DNAJB5-DT, LEMD1, SPA17, CHST11, ENSG00000257488, RPUSD1, LAMB1, ENSG00000260342, ENSG00000280186, C1orf105, LOC124905716, CHLSN, YBX1, NIN, LRRC40, MAGEL2, MMP26, TTC5, DBI, TOX2, TMEM131, H2BC15, SLC39A8, FLT4, RHBDD2,
TNKS2, ZNF592, ENSG00000206417, DNAJC25-GNG10, ETV3, TBC1D8B, AC026401.1, GAN, S100A3, TAF2, DDX28, LNX2, ANKRD23, CENPU, TTC23L, RNF34, MIR17HG, FBXO5, OTOP2, TSEN2, MMP10, AC010654.1, ADNP2, LINC02288, ZNF440,
SART3, ASCC3, APPL1, AC013394.1, TMEM8B, ZNF665, MIR4999, CPB1, SEPTIN2, TMEM115, ARPC2, ACACB, NDFIP2, ZEB2, RSKR, ZNF674, ING5, ZFP36L2, HOXB7, AC025048.1, AL590787.1, PPP1R12C, UBR4, AL133481.1, EFCAB5,
ENSG00000249650, ENSG00000277108, MAP3K7CL, KCNN3, LOC124900217, SETD9, DHX32, SDF4, SCLY, FALEC, TPRA1, AP006621.4, NDC80, PNMA8B, ENSG00000275645, TPR, LMNA, CNTNAP3C, UNK, PPP6R3, DIABLO, VPS37D, MIR1258, PTPRQ, SLC44A3,
AC093904.1, ATP1B2, AC079414.3, STAT3, PRICKLE2, BCRP3, VMA21, MBNL1, RNU4ATAC, LRP1, CDC6, FOXO4, EPOR, DNAJC27-AS1, LDAF1, FNBP1, CYRIB, ZNF717, PSORS1C1, RABL2A, COL1A2, GAR1, TNS2, RNU1-38P, THAP9,
NDUFB9, SRRM1, ENSG00000247735, AC010980.1, TRIM47, AUTS2, AC110716.1, SNORD2, USP2, CPT2, TMC4, AC138932.2, SIKE1, ENSG00000178636, MOB1A, HMGB1, LCN8, TRIM45, FADS2, TIAM1, VLDLR-AS1, ELOVL5, FAM50A, PARD6A, SF3B4,
KCNK12, NR2E3, ADAM22, PCYOX1, TACC2, NPHP3, LOC105371129, AL049569.1, ENSG00000255872, DEF8, ENSG00000228616, BSN, RAB8B, RAB32, SPNS1, SIX1, DTD2, CTBP1-DT, KIAA2013, AC020922.4, PSMD6, ZNF492, DCTN6-DT, SCAF11, DDX23,
PTPA, GJC3, AC011495.3, PARN, AHRR, HSPB9, TMEM17, SELENOV, COPA, LINC01465, NAPB, SNAI2, TLE3, ERAP1, PIK3CA-DT, MARF1, ENSG00000227313, ZNF862, CCZ1P1, MPDU1, FAM20A, AACS, PRTG, UPF1, EXOSC2,
DPY30, TRPC3, THRAP3, MIR3185, BRPF3, AL590714.1, UTP14A, ZDHHC20, LINC01864, LOC102724023, KCTD10, SLC9D1, RGS9BP, IMMP2L, ENSG00000229276, GTF2A2, RTL8B, TPM3P9, H2AC17, SPRY1, ALG10, SETBP1, SLC30A4, OGT, SFI1,
EIF3D, C11orf91, FAM13B, ENSG00000273269, MT2A, LINC01885, UCKL1, ZFP36, POMP, F3, GNAZ, AC025165.5, NDST1, ZNF764, ISLR, CMTR1, RCAN2-DT, MRPS24, ZFYVE1, CCT5, H2AC15, ELOVL2, GBX2-AS1, PICALM, SLC4A2,
AC245140.2, TRPM7, TIAM2, BCL2L1, STX3, TAF11, OGFOD2, PIP4K2A, WWC1, GIN1, RUMY2, ZNF362, ERCC4, TRPM4, CLCN4, DIRAS3, ZHX1-C8orf76, ZIC1, SLC25A5, CETN3, MTPN, ENSG00000233723, TMEM100, LCP2, LMF1,
SUCLA2-AS1, RAB28, ATG5, PAFAH1B2, ARRDC3-AS1, MAP2K6, ANKRD33B, PDCD10, ZBTB7C, ENSG00000212127, RFC4, STAG1, LINC02018, PRDM5, MARCHF3, PTMA, ENSG00000196826, EIF3G, PLEC, LOC105370024, NUDT3, MDC1, MANEA, DAO, TTLL4,
HUNK, RHPN2, ZNF615, MNAT1, COPRS, USP51, ZNF225-AS1, LINC03042, GPR137C, DHX38, ZNF808, ENSG00000220804, ENSG00000253630, SDCBP2, GRK4, FAM107A, VARS2, ARFGAP2, TMEM253, CSGALNACT1, CHURC1-FNTB, GRK2, AC093248.1, EPB41L4B, MRPL36,
CPSF3, AL049539.1, LOC102724087, ENSG00000250115, C16orf95, CLN8, ETNK2, ZNF502, CSMD3, DKKL1, GGNBP2, PITHD1, SREK1, PPM1J, ENSG00000242440, TTC3, TALDO1, ZNF572, SMARCA1, RHOT2, SDCBP, C10orf71, ELOVL4, ERCC8, ZSWIM7,
ENSG00000228839, GCLM, ANKRD65, RNU6-826P, RNU5D-1, SPATA33, LOC388282, ITPRIPL2, ENSG00000272645, MEF2C-AS1, NRIP3-DT, RPS27, AC007834.1, PITPNA, SCNN1G, VPS33B, INTS14, PCTP, ZNF521, ENSG00000241754, ENSG00000224547, ENSG00000272269, VAMP3, RUNDC3A, UBE2N,
TBC1D1, EHD1, ENSG00000226212, ENSG00000234062, LOC124904963, AC025442.1, MIPEP, MYH9, COQ5, ENSG00000148362, SPCS3, THUMPD1, ATAD1, LOC100533631, TMEM165, PRKCH, VASH1, CTDSP1, STOML1, KAZALD1, CCNQ, ZNF624, KMT2D, PRXL2C, GRAMD1A,
ENSG00000255606, IFIT2, PXDC1, RYR3, RNU6-1276P, FARSA, FAM3C, ENSG00000260338, EPS8, MIR3934, ENSG00000216519, AP001160.2, PDZD9, WDR25, DYNC1LI1, ENSG00000280177, ZNF70, AC068473.5, C5orf24, TCTN3, SLC38A10, SAXO6, SUN2, DHX33, LINC02800,
LINC01353, JMJD8, RAB40C, AC114550.2, IGLV3-19, TUBA3FP, TWSG1, VPS41, ERH, NPHP1, TMEM186, LSR, LOC107986837, SNORA14B, CSTF3, PPAN, CDYL2, ZSCAN23, EWSR1, AC117394.2, TRGV5P, RAB7B, ATP11A, CDC23, NTAN1,
ROM1, CDIPT, ENSG00000279708, HSP90AA1, ZNF331, TMEM170A, GTF2B, USP3, RTN1, MYCBP2, MRPS21, E2F7, AC096745.2, ZNF554, LINC03146, AC099811.5, FNDC10, USP44, FBXO8, BAG3, OSBPL8, BLOC1S3, DESI2, NGLY1, SLC19A1,
AC254633.1, PRKRIP1, KLHL12, ITGB1BP2, ZFYVE26, BCHE, AC068418.1, ANKRD34C-AS1, LINC01235, PPP5C, ZNRF3-AS1, MAPK10, ENSG00000254699, AL023881.1, CRLS1, ENSG00000232118, MYO1B, C5orf63, POPDC1, HCG27, TEPSIN, CSDE1, MIER1, SNHG25, AC022007.1,
ENSG00000270419, AK3, SPIDR, ADGRL2, NFASC, SMTN, BCORL1, PLPP6, WWP1-AS1, PATL2, UQCC6, RRN3P1, AC017104.1, NOL9, FOS, ENSG00000273189, TMEM129, LRRD1, ENSG00000278893, FZD1, CCDC12, AL359258.2, BCL7C, CAPN14, EEF1A1P23,
LTF, TAMALIN, AC009133.4, SH2B1, ZNF66, GBX1, ENSG00000259953, L3MBTL1, STK36, KLHL22, CALHM2, SHROOM3, ANKRD36B, PFN2, NOL7, LINC01359, NEK2-DT, AC068234.3, SHISAL2B, NAGK, SCYL3, AL365436.2, AHSA1, BLCAP, LINC01703,
LMNB1, CIRBP, GRIK4, CCDC47, MPG, TSPAN10, VEZT, AGPAT5, FHIT, FLOT2, IRAK4, SHARPIN, ENSG00000230185, SRP9, ATP8B4, FER, MMP2, FLNC-AS1, PSMD14-DT, HAT1, ARMCX5, GTF2F2P2, SDC1, ENSG00000231856, PLAA,
ITGA2B, MEMO1, AP001208.1, MOV10L1, HCG18, LTA4H, C9orf50, AC111182.1, ENSG00000260018, IFT140, IKBKB, MCFD2, CUL1, FITM2, AP003419.3, ALG1L1P, ENSG00000283590, DONSON, TIMM8A, C5orf22, TRIM62, CLU, ZC3HAV1L, NFKB1, PPP1R37,
NR2C1, RN7SL444P, AP000769.2, ZNF496, RPS27L, SCN4B, TMEM54, NXT2, GNL2, TGFB1I1, TSFM, ALG14, TMEM123, RAP2B, KCTD21-AS1, KIF1A, ENSG00000234811, DEAF1, ENSG00000233720, ERCC3, ENSG00000272438, MIER3, NUP54, ZFAND1, TAGLN3,
PDPR, C12orf60, CHAF1A, EEF1B2, LRSAM1, ITPKC, ZNF461, CCT6P3, UBA6, ENSG00000225938, XYLB, ENSG00000278708, FAM86GP, NR2E1, LRP11, BMP8B, SLAIN2, KRTAP5-7, ENSG00000197912, ELK1, EML2, HNRNPL, RRP7BP, LOC101929488, PRKAR2A-AS1,
ENSG00000267852, ENSG00000226200, CCDC169, MAT2B, CDRT15, PTBP3, MCIDAS, EHBP1L1, MCHR1, SPCS1, WDR86, NHS, LINC01409, QNG1, CHEK1, FABP5P3, YWHAQ, LINC01558, LLPH-DT, RNF139, KIFAP3, GGA2, SNORA13, LRRCC1, RN7SKP92,
FNDC11, PRAC1, LRRC8D, B4GAT1, RPS4X, CDC26, ENSG00000260281, KCND3, CCT8, PCDH10, NANOS3, AADAT, TRPT1, ZSCAN16-AS1, HIP1, MYMK, ENSG00000267642, LGI4, MINAR1, ANK2, LINC00261, EIF4E3, FBXL9P, CHCT1, KRT42P,
PTPRH, BMS1, ZNF225, GPR155, FGF13, COX7A2L, LOC646548, AL035071.2, ENSG00000246323, RAD9A, MIR124-3, ENSG00000163156, YRDC, ECE2, ENSG00000262660, RALY, MT-TS2, UTP6, PIAS3, PPCS, PDE7A, AC073316.1, SSH3, TIPE2, SNORD60,
KRAS, HLCS-AS1, DFFB, PAIP2B, PPARGC1A, TNRC6B, ECE1, Z93241.1, FGF14, POP4, PDE3A, LINC01109, AC084809.1, LINC00229, DNAJA2, ENSG00000196741, UBE2R2, SIRT6, CTCF, HMGN3, SLC71A3P, KBTBD2, POLR3G, MCRS1, ENSG00000248727
